Regulon: dof43 binding targets (part 1 of 2)
Species: Arabidopsis thaliana
Database: Plant Cistrome DAP-seq (O'Malley et al. 2016)
Family: C2C2dof
GEO sample: GSM1925201
Assay: DAP-seq on PCR-amplified, unmethylated leaf genomic DNA
Peaks: 19070
Target rule: peak summit from 1,000 bp upstream to 200 bp downstream of the gene start

Genes with a peak near their start (6257):
NAC080, WRKY70, AT3G62010, AT1G67150, AT3G19100, AT1G63730, Pnsl5, SBT4.12, EDA36, AT5G45170, KP1, AT2G20100, AT5G42720, UGT85A7, AT5G56690, ARLA1B, AT3G06019, AT1G19010, CLA1, AT5G51570, AT3G25610, AT5G55980, TUB7, AT1G63110, ARASP,
AT5G02710, SSP4b, PRXCA, AT3G54410, AT3G50040, APG2, AT1G09480, AT1G80870, AT5G64395, AT1G09580, AT1G22010, PUM7, AT5G46710, BBX8, AT3G51750, AT4G10650, AT1G29965, AT5G17570, AT4G38825, AT5G53790, AT2G26267, AT3G28960, AT3G43900, AT4G04630, LUL4,
MYB64, AT1G64700, TCX2, SVL2, AT3G44220, AGP6, AT5G45220, NdhL, AT5G04380, ERD6, AT2G35540, DMT2, AT3G54780, EDD1, RAT5, FWA, AT1G52460, AT5G43680, AT2G21640, GLR2.2, CIP1, GRX480, AT5G27020, AT1G66235, AT4G09130,
AT5G10278, CLP2, AT2G35345, AT3G54625, COQ3, AT1G24030, AT4G07786, AT3G25670, EB1C, MIR822, DGS1, AGP24, AT5G15700, EDA32, AT1G64195, PIE1, AT3G05320, IDD4, AT3G49060, AT1G56290, AT5G20120, SIRANBP, RTFL3, SERAT2;1, ATRX,
AT4G20800, KUP5, AT1G18440, CLE9, ABCG18, AT1G09812, AT4G08967, AT4G30350, AT3G42830, WRKY62, CYP86A2, AT1G11270, SDRB, AVA-P2, AT3G11490, RABA1c, AT1G69360, AT3G17190, AT5G48650, AT5G46874, AT1G22440, AT3G20270, AT3G19055, AT4G10720, AT1G71430,
AT1G09195, AT5G06020, AT4G34330, AT3G22520, AT2G18670, AGC2-1, AT1G07850, AT3G14075, CSLD2, AT3G06330, AT1G63230, HSP1, AT1G07690, AT5G38790, PLL4, AT4G02660, AT2G23890, AT5G27550, HDG1, AT4G31408, PHT1;5, SWI2, SUC2, TIM17-2, AT3G52900,
AT1G48200, GSL03, AT3G04700, KCS19, AT4G09930, AT3G62050, AT3G49960, PDE340, AT3G20920, AT3G07620, ROP9, AT1G33340, ATH1, AT4G17565, AT4G27220, COL1, RABA2c, AT2G30460, GER1, AT2G35820, AT5G07260, PEPC1, AT5G18310, AT2G20940, AT4G14380,
HIPP27, AT4G20115, MYB22, UCNL, AT1G14710, AT1G69170, AT1G13940, AT4G18110, RBL14, AT2G18400, BRG2, ARF19, AT5G09270, AT1G29290, CYP79F2, AT2G41960, AT4G33700, AT4G25980, KT5, AT5G55660, AT3G09160, AT2G05540, AT4G06688, ABCC13, HON5,
AT5G62780, AT1G76110, ARL, AT1G71695, GLR1.4, AT5G02610, ACS2, AT4G22430, AT5G63710, AT5G48490, CSLC04, AT3G20490, DER1, AT3G23200, AT5G62910, AT1G70120, AT3G61320, AT4G18422, COPT4, WLIM2b, ADT2, AT5G25340, OEP16-1, AT5G67430, AT1G72210,
AT3G57850, AT5G49334, AT4G35785, RLP1, AOX2, AT1G58410, AT5G28300, AT1G48080, AT2G28660, AT5G40540, EML2, AT2G41840, AT3G05725, AT4G15242, AT1G28090, BZO1, AT1G80690, MEE45, AT5G21910, AT2G23780, AT5G65920, NAC103, EMB2752, AT3G01325, ZIP1,
AT4G26483, AT4G02325, AT4G09970, AT5G52010, AT1G13000, CYP708A2, AT1G73380, AT5G63020, NADK1, IMPA-6, EBS3, AAE17, REV, AGL15, VGT1, AT3G59210, AT4G04180, AT2G42975, SIP2;1, SDH8, AT2G26380, IDH-III, AT4G37180, AT5G03980, AT3G62460,
AT4G36520, AT2G46460, AT4G11870, CYCB1;3, AT4G11950, VAMP713, AT5G13880, AT1G05080, ABCG37, AT2G16750, AT1G15420, AT1G32860, DRNL, IPP1, AT3G14250, LOG2, AT4G00940, AT5G09620, AT5G50410, TBL36, NAC6, CYP71B19, AT1G05740, AT1G10810, MFDX1,
MSI1, AT2G33430, AT3G07180, AT5G58900, AT5G37980, CEN2, AUG4, NF-YC10, AT1G51340, UVR3, pde194, NAMT1, AT1G34320, GDU2, AT5G61390, AT3G03770, AT5G40155, AT4G00560, AT1G09640, AT2G37050, AT2G40290, AT3G53680, AT1G67623, ZFP8, AT2G21130,
AT1G73350, AT4G01460, ABCB28, AT3G45230, TMK1, AT1G72140, AT3G62140, AT5G10830, AT5G66985, AT4G00270, AT5G66430, AT2G37110, AT3G44171, AT3G52270, AT2G19850, RABA1d, ECIP1, CSP3, AT3G57640, AT3G28715, AT5G06480, CNX2, AT4G14360, AT3G51950, CYCT1;1,
AT3G28820, AT1G47680, AT4G07524, AT2G44130, AT3G08620, AT3G25597, AT1G16650, AT1G21660, HA6, AT3G25060, AT5G07030, PIP1C, AT1G31780, AT2G14255, AT2G21670, AT5G26730, AT1G78110, AT1G55650, AT3G22850, AT5G10570, AT2G17170, MLP423, CP12-3, AT3G29633, PFS2,
AT2G47250, AT4G39360, AT1G26450, AT5G25475, AT1G53633, RABA1i, FD3, OFP7, PGR7, RBL2, NRPB12, AT1G68585, AT3G14430, AT4G03230, AT3G44960, ACS8, AT5G57060, AT1G24130, BAM4, NAC047, AT2G37150, AT3G26510, UGT74F1, AT4G16030, AT3G47130,
AT1G69070, TIM, CHX18, AT4G26620, PDIL1-4, RIC6, AT1G51355, PP2C52, AT2G35810, AT3G59230, CHR38, CML11, AT2G34890, HHP5, BBD1, AT5G43960, AT3G10350, MS1, TT7, AT5G54460, AT5G42053, CYP89A3, AT3G44780, PTAC6, AT5G65980,
AT5G37310, AT1G66855, CSLB03, LGO, AT4G01110, AT2G31862, AT4G39470, MFP2, AT2G01023, CYP72A14, AT4G39235, AT5G40710, AT5G14130, AT4G17765, AT1G19970, AT1G06210, AT5G62890, WRKY47, GF14 PHI, PHB, BOP1, TRFL6, SCL1, AT3G13480, AT5G49250,
AT1G75980, TLP9, AT3G46800, BBX28, FTSZ1-1, PPC3, AT2G45100, AT2G05580, PTR4, AT5G37840, TRM13, AT3G56180, BIN2, AT2G14290, AT3G06670, AT2G44930, PUB22, AT3G12290, emb2076, PGK1, RHD6, AT5G67460, AT4G13600, AT4G24110, AT2G26940,
AT4G22060, HMGS, AT3G54802, ATSDI1, AT3G21215, SERK1, AT5G53810, EXT3, HAP6, ACHT4, AT1G31310, AT3G50880, AT2G24700, AT2G18910, STS, AT1G78890, GA2OX2, AT3G32130, AT5G46870, AT3G17940, AT4G05632, AT1G53039, AT3G04000, BGLU36, AT1G23880,
TIFY8, AT4G25770, AT3G60710, NAP, AT3G50505, AT5G44582, ZIM, AT1G03560, AT4G29600, AT3G05327, SPPL3, MLO2, AT5G47740, AT4G39170, AT3G15260, FUR1, AT1G34750, AT4G33480, SHV3, GLU2, ITN1, PG1, TET5, AT1G69580, AT2G32520,
AT5G08650, AT1G19086, AT1G67650, AT1G79480, AT1G47900, AT3G43833, AT3G18957, AT2G32210, AT1G65830, FBS4, GLTP2, AT1G73660, AT5G35610, ARABIDILLO-2, ARCK1, AT1G34010, AT2G26340, AT2G41480, AT1G14518, AT3G06665, HAM2, AT1G66610, MIR166d, HB40, EXO84B,
AT1G28710, PP2-A12, ARF2, AT5G48640, WIP3, PHT1;6, AT3G25120, RTFL20, AT3G10680, SPL, CYP702A8, AT4G18180, AT1G67470, MIR399a, OTP51, AT5G61570, SPL5, CIL, VAMP721, HDG8, GAPA-2, TT16, AT5G05530, AT4G22560, AT1G02391,
AT3G17750, AT5G53140, AT4G28780, AT5G67020, AT5G57710, AT2G42040, AT2G33793, AT1G27752, AT5G16590, AT5G07810, APRL4, DCL1, CKS, AT1G04330, AT3G29130, BSK5, AT2G34585, IDD14, AT2G37600, AT5G57400, AT5G58640, AT2G19660, IND, AT2G43160, AT1G72860,
AT4G29920, AT1G03400, AT3G43970, AGP9, VCL1, AT1G78500, AT2G34350, CHIL, AT1G15090, MSH5, AT3G22072, DPB, SCL14, AT5G13181, CSN5A, Phox1, AT1G07650, AT1G46554, AT5G53320, ZAC, AT1G20530, TH8, AT5G09800, AT3G15300, AT1G36320,
AT5G56040, AT2G42190, AT3G63070, AT5G47060, AT2G04090, AT1G50830, AT3G10260, AT4G37483, AT3G44970, TPS2, AT3G52250, AT2G38480, AT2G16240, PFA-DSP1, AT1G70944, AT1G33420, AT4G33280, AT4G22110, AT3G19085, AT1G31250, AT5G16720, AT3G49650, AT3G18640, AT3G11300, AT1G11170,
AT5G07152, DPE1, AT4G03540, AT3G46300, AT3G24700, AT3G19790, AT1G32090, AT1G20800, AT3G23300, AT1G28375, ZW18, AT3G11000, GSTU4, COBL1, ECHID, CDF1, AT1G22410, MYB96, AT3G07710, AT5G53730, AT4G13710, AT1G04780, AT3G18580, AT2G44210, AT5G02140,
AT4G37690, CCH, AT2G01480, RFC3, AT4G32175, PTR1, ALDH6B2, AT3G47120, AT1G25570, AT3G10585, AT5G56590, MEE55, KNAT7, AT2G23360, SUVR2, AT5G42660, AT2G45434, AT1G71110, XLG2, MYC4, AT3G32040, MEF7, ZIF1, AT4G33960, COB,
AT1G65810, AT3G50350, BOU, LOG4, SWEET8, AT5G24390, CID12, AT3G32160, AGL89, RS31a, SWEET13, MYB84, LPPepsilon2, CID5, VPS24.1, EML3, AT1G50110, AT5G10020, AT5G10950, PAC1, AT5G02435, AT1G61093, AT3G46190, AT2G01370, SQS1,
AT1G07300, AT1G80810, AT5G44565, AT5G05310, AS1, AT1G14205, AT5G02230, AT1G55380, AT4G30500, AT1G36070, CEL2, AT2G23520, AT5G63940, AT1G47390, AT2G03850, DECOY, AT4G04200, AT3G55930, WIH3, IQD5, AT1G53785, UGT72E2, AT5G11130, AT5G02910, AT3G15430,
AT4G14096, AT1G77655, AT1G69790, AT2G32315, AT4G38410, EIF4G, CDC20.3, AT-HSFB2B, MST1, AT5G50120, UBQ10, SYNC3, AT5G36930, CYP715A1, AT3G18500, AT4G17713, AT2G31390, PIN4, AT1G74790, PBS1, AT4G09620, AT4G10730, AT3G48980, AT1G61840, ATL63,
AAE16, PRL1, AT1G73510, AT3G05545, AT3G49150, AT2G37100, AT2G04440, AT5G35525, AT1G57710, AT4G03600, MYB115, OCT5, AT2G36500, AT5G03640, PRA1.H, UGT85A1, AT4G09462, AT3G13510, AT3G26950, AT1G61880, AT4G04972, AT3G20450, PXY, PAP20, NCED6,
GATA23, AT3G54080, MOS14, AT4G15660, AT4G28290, RRP41, ACR4, RHA1A, AT3G05936, TAR2, AT1G28410, AT2G44090, AT5G58200, CERK1, AT2G41800, PIMT2, AT3G19540, VGDH2, AT3G28155, AT4G08160, NAC024, AGD8, AT3G07025, PTL, SAH7,
FQR1, AT2G32295, AT4G14290, AT3G17580, AT5G22310, AGL65, AT1G13670, AT3G10330, AT1G20823, AT2G16019, AT3G24535, AT4G15053, AT5G03490, AT4G34380, AT3G17380, AT3G04545, HAM1, AT3G53560, AT4G35360, ECA4, AT3G57830, PUR ALPHA-1, AT3G48970, AT2G22600, AT1G65180,
AT5G18130, AOC3, AT1G21835, ASP4, AT59, IDD7, AT4G20200, AT3G07290, AT3G57400, AT5G01170, AT2G06562, GASA3, AT3G29075, AT5G54550, AT3G03700, AT4G35110, AT5G04310, AT2G04037, AT1G17130, AT4G32350, ATE1, AT2G14900, AT3G54570, AT1G16670, AT1G80630,
CPD, scpl14, HA5, GH3.9, GR-RBP3, AT1G58050, CRR22, AT1G76910, NAP1;1, LSH7, AT4G28330, MIR867, NDP1, AT4G28380, AT5G52070, HUA1, AT1G77060, AT5G48980, AT1G59833, AT1G33770, AT5G59105, TGG1, AT2G42320, AT5G01250, AT1G61500,
AT3G57470, BGLU16, AT1G01830, AT1G20910, AT4G27885, BON2, AT2G27228, AT5G11850, TBL39, AT1G06060, AT1G48830, AT1G68810, AT4G10630, HPL1, NRPD2A, MYR1, AT5G15845, MAP65-1, AT4G28200, GSL12, AT4G31010, PWD, FAP2, AUR1, AT2G47960,
AGO6, AT5G58610, AT5G40945, MIR830, RTFL5, AtIPCS1, OBF5, AT4G11745, CIPK2, MLO12, GLR3.6, AT2G31820, DIR1, AT5G49860, H2AXA, AT2G44220, CPK1, IAR3, AT4G33110, AT3G62930, AT3G21945, CalS7, NF-YC11, GATA5, AT3G25150,
AT1G52140, AT1G64290, AT1G11710, AT4G00250, WHY3, NAC088, WRR4, SZF1, AT3G03726, AT1G03743, AT1G55530, AT1G49170, AT3G21710, AT3G50650, AT2G35880, AT4G09640, AT3G09980, AT5G42860, WAKL1, AT5G38000, AT1G71000, MAPKKK14, RAC2, AT1G22065, MIR862,
SGR9, AT5G27850, NIK1, AT4G05170, TAO1, PHS2, AT1G15970, AT4G26710, CBSX5, AT2G28150, AT3G60790, AT4G09490, CYP79A3P, AT1G75070, AT3G62270, SYP71, CPSF160, AT4G18570, AT2G01410, AT3G52920, SON1, AT3G19070, AT1G04090, AT5G02640, AT5G56745,
COL2, AT4G29035, CRF1, AT2G38090, AT1G54310, AT4G12840, AT1G02540, AT2G18770, NHL25, AT3G53220, AT1G03457, ST4C, ACHT5, AT4G19200, AT3G49560, AT2G43090, MOB1-like, AT5G10650, AT5G59840, GATA3, CLO4, AT5G13250, AT5G37240, GATA27, HEMD,
AT4G19410, AT5G46980, AT3G42660, AT3G01202, COI1, PHT1;2, TPPH, AT3G20155, CYP78A8, AT5G21090, AT5G48630, AT4G19580, EDF3, GCP4, AT5G59170, AT3G11740, HCF101, AT3G16800, HEC3, AT5G38070, UGT71B1, MT2A, AT1G03620, RPS2, AT3G01430,
SEU, RCY1, AT4G31100, AT2G14095, WRKY8, AT3G04600, AT5G47980, E2F3, AT2G25790, AT1G07870, AT3G59750, AT1G02040, AT2G20760, AT4G27450, AT2G32650, ECA2, AT4G35150, AT5G40150, CAND1, AT4G20190, AT3G33530, AT1G72790, PGP1, AT1G79020, AT5G09463,
AT3G22070, AT3G43580, CAX11, AT2G39865, AT3G12345, FAF3, AT1G07220, BGLU41, SFP1, AT3G21770, AT5G63490, ZPR2, UFO, NAC050, AT3G27825, AT5G47430, AT4G26582, CMPG2, PLDDELTA, AT2G01820, SDP1-LIKE, AT1G52700, AT4G23590, AT4G38215, ATSRL1,
AT4G26790, BLT, PS1, AT4G14450, AT2G35170, PLA-I{gamma}1, AT4G20095, AT4G10480, AT5G25050, AT4G33740, AT1G63480, AT4G07950, AT1G34042, AT3G49930, MC5, RVE1, AT4G31620, AT4G39790, AT1G01080, AT3G05152, AT4G08270, AT3G61310, AT3G13310, AT3G23420, AT5G60630,
ATDAD1, AT5G40880, GRF3, AT5G44260, AT5G17980, Nek7, FLS6, AT3G09890, FC2, AT2G37200, HB20, AT1G65140, FTIP1, PLL5, AT3G05741, AT4G34600, AT1G67020, DXR, AT3G23160, DWA2, IBR5, PBE1, PPX2, AT1G68070, AT5G57330,
AT3G18930, EMB3123, ATHB-15, RR2, AT5G38690, AT5G46160, VLN3, NRPC1, AT2G35280, AT1G73325, AT2G04045, AT1G55525, AT4G17960, AT2G47390, AT3G59180, AT2G34200, AT5G38270, AT1G17147, AT4G29020, XBCP3, AT5G20860, AT1G13570, AT1G74010, AT3G55570, AT2G10940,
AT2G35730, DSEL, HISN6B, WRKY48, AGL62, AT5G66815, RDM1, AT1G49245, AT1G63960, NAC070, PAP18, AT4G32030, AT4G36032, AT1G68430, AT1G14590, VHA-A1, PSK5, PNT1, HGL1, ENDO2, AT4G22280, AT3G16230, AT4G15690, AT1G12810, AT5G56430,
AT5G36260, AT3G21338, AT1G23074, AT3G58800, AT1G68238, AT1G25510, AT2G16230, AT4G39040, RPS4, AT3G01750, VLN1, AT5G42203, DOF6, ACA11, AtS40-3, AT3G08610, AT1G70480, PSD, AT5G40700, AT1G30600, E12A11, AT3G53190, RHC2A, HAT1, AT4G24420,
AT4G08570, AT1G66910, AT4G08990, AT4G10390, AT1G77040, AT3G06620, SEOR1, FLA11, Tic32-IVa, AT5G45310, AT2G15555, AT5G39380, AT2G47570, DGK3, AT5G27889, TRFL5, AT3G28580, AT3G28250, AT2G25220, AT4G22980, HSPRO2, AT3G17370, AT3G11930, SRF6, AT5G60553,
MSL9, SK41, AT4G20300, BRG3, AT3G58210, AT3G54630, AT5G17190, DREB2B, AT5G45720, LAS, AT4G14490, AT5G46780, AT1G77560, ARF4, AT4G39840, bZIP, AT1G64100, AT1G79470, AT5G41685, AT5G14011, LBD10, CYP98A9, AT3G10185, ACA10, SUS6,
IAA31, YUC1, AT1G11608, NGA4, AT5G10970, AT2G37910, AGF2, AT5G25770, AT5G28237, AT3G48425, AT3G28310, AT4G22160, AT5G36001, AT1G52750, AT1G14345, AT3G21410, AT2G22201, GulLO3, MYB6, AT2G39430, AT1G06450, AT3G56370, CZF1, NAC044, AT3G05858,
AT1G78030, AT4G11170, AT5G36190, AT1G43910, GT2, AT4G19830, AT5G25280, GSL11, AT1G51580, AT4G37210, AT3G30391, AT2G42030, DEL2, AT2G27680, AT1G20760, AT3G12880, AT5G13370, AT5G24318, AT2G39400, AT1G04040, AT1G53780, AT5G08010, emb1441, AT5G49900, MIR824,
CLE19, FUT11, AT4G29590, AT2G35680, ELF3, AT1G69520, AT5G45910, AT2G20080, AT1G45170, GSK1, AACT1, AT3G42860, AT2G15760, PLP3b, AT2G44760, AT1G28100, AT5G64030, AT1G80140, AT1G27190, AT1G18810, AT2G25320, CYP71A25, ARD1, RAC3, WRKY18,
AT1G72960, AT5G42370, MYB20, REV7, HTA11, NAC093, AT3G45965, MIR173, AT1G20240, AVP1, AT4G39985, PERK8, IMB1, ATSBT5.2, IRT3, AT2G03980, AT2G15730, AT3G47200, LCAT3, AT1G13920, AT3G29680, HA4, AT3G22800, AT1G27170, AT2G34590,
AT1G67325, WOX4, IAA12, AT3G27835, XTH8, AT1G63470, APC8, AT3G16330, AT4G32000, AT3G01710, emb1138, AT1G05675, AT3G17270, PD1, AT2G25970, PGDH, AT1G78882, QUL2, BGAL9, AT1G13470, AT4G33130, AT4G09965, GSTU3, AT1G62250, AT4G21970,
PAG1, AT3G10990, AT2G16250, TPR10, MYB62, AT3G48390, AT1G36940, WRKY28, LCR40, AT4G01335, AGL54, AT5G57840, UBC28, AT5G48605, AT1G79420, AT1G10455, DPA4, PHT4;3, SAG18, AT1G75800, AT3G28140, GCN2, AT5G20610, AT4G37110, NUDX25,
AT3G13020, AT2G43535, PIRL6, AT5G50780, THO1, TPS11, AT1G78250, AT2G41640, AT1G30016, AT4G01090, CYP71B5, AT4G36140, NAF1, PEX22, AT4G32870, AT5G44894, AT4G04320, AT2G34320, AT5G51880, NRPB3, ABC1, AT3G57950, EXPA14, AT1G23130, RGF2,
AT3G52072, AT5G03830, AT2G40120, AT2G29260, NF-YA6, AT2G41250, AT3G03440, AT3G29034, AT3G62530, AT5G50012, PID, PSK1, AT4G19570, AT4G25835, AT3G45252, SPC98, LAG13, AT3G43960, AT4G01600, AT1G77500, LPP2, AT1G22700, CSTF77, MEE66, AT4G01455,
CP29, AT3G27590, UKL2, KCO6, AT1G51870, SOL1, AT1G35375, AT3G47210, SUVH5, YSL3, SRF7, AT1G54460, AT4G25580, AT4G17760, AT2G34140, AT4G02540, AT3G25580, AT3G14185, PATL2, AT2G37650, AT1G07280, AT1G61575, AT5G06470, AT3G17920, AT4G27240,
PAB5, AT1G26558, DPMS3, AT5G01980, MEE32, AT4G02800, AT4G20430, AAE11, NTMC2T6.1, UBC35, AT3G18779, Tudor2, HDK, AT3G04050, AT4G12950, AT2G31710, AT2G31440, ATG18D, PARP1, AMT1;2, GL3, AT1G51823, PAA1, AT2G26440, AT3G15550,
BETAG4, AT5G17840, AT2G28270, AT2G20805, SYP112, AT5G12880, AT1G69250, AT3G62040, AT4G14403, RPK2, AT2G36570, SKIP5, ORP4C, AT1G54530, AT2G22660, PP2AA2, AT4G39865, AT5G41908, AT3G54150, AT1G53430, AT4G11690, CAT2, AT5G45920, GTA2, LrgB,
AT3G05905, RPL12-A, TBL35, MIZ1, AT4G24060, AT1G28007, CYP705A12, AT2G19420, CSY5, LYK3, AT4G18850, KNU, AT3G59940, AT1G06890, AT4G11910, AT5G43180, GSTT2, AT5G02440, AT2G40500, AT4G00910, ERD4, AT3G57720, AT5G57910, SR1, RSZ22,
AT5G47510, AT3G44800, KCO2, AT3G27027, UGE1, AT3G01142, AT1G27595, VIP4, PHT3;3, AT3G55890, AT1G63570, AT5G44350, AT2G45060, FRD3, AtMYB103, CLE17, HXK3, RAD23D, AT1G18360, PRMT3, EP3, AT1G76470, AT5G23380, AT1G72620, LPPbeta,
AT5G62750, AT5G59390, AT3G43490, AT2G42690, AT5G05960, AT5G56920, AT1G08760, AT3G26560, AT4G31040, PMAT1, AT5G16110, Fh5, AT1G66490, GRXC1, AT2G16020, mtLPD2, SIRB, AT2G17442, AT3G48208, LBD15, POLD4, SLY1, AT1G18720, AT5G18600, AT1G63430,
MYB79, GDI1, AT5G51620, AT3G04550, AT3G46990, AT4G08025, GSTU22, LGT8, ROXY1, AT2G05720, AT1G50100, MAP65-9, AT2G04230, AT3G02120, AT5G02060, AT5G48970, RABA4B, CCP3, AT4G28150, AT5G22555, DIN11, AT3G03620, AT4G23895, FOLB2, LRX2,
AT2G14070, ABCB12, AT5G48465, LSH8, AT3G02400, ADF4, AT2G44670, AT1G74050, AT4G27810, AT4G08170, SETH3, ABCG3, AT3G23955, AT5G64342, PUP2, AT3G22270, MIR172d, AT2G14270, AT5G52940, AT1G06148, AT1G16930, AT1G05650, AT2G46787, AT5G10460, CDC25,
bZIP5, AT5G27820, MIR162b, ERF73, AT3G15351, GRF1, AT2G18590, ATK3, AT3G03350, NAC046, AT1G13230, EB1a, AT4G34270, AT3G15750, AT3G06770, AT3G13030, HL, AT1G28395, AT2G28480, AT4G20770, AT3G17155, AT1G32600, AT5G09720, AT1G19170, ZML1,
RGL2, AT1G12760, EMB2763, AT1G61170, AT1G22830, AT3G60680, CLT3, AT5G22791, AT3G59370, AT1G10050, AT2G22900, AT3G53070, DDI1, AT2G27710, AT5G26800, AT3G26470, CRCK2, AT2G47500, AT1G10020, AT2G25590, AT1G76350, SUN2, ISU3, FIM5, AT3G26020,
IQD12, RPS17, PIP1B, AT4G23900, EMB3011, NRT2.3, WRKY31, AT2G32110, AT3G57280, AT2G42370, AT4G34588, BZIP25, LSM3A, TBP2, SMAP2, RUL1, PPR596, WRKY21, KNATM, AT2G22460, IAR4, MIR418, AT5G42223, ETO1, AT2G42080,
AT1G77020, CAM8, RGF3, AT1G18871, AT2G05760, AT3G01660, OVA2, CcdA, CHI, ROPGEF7, YUC4, AT2G25950, ECT8, AT5G39020, HVA22F, AT5G22190, AT3G58380, AT1G62310, AT2G24696, CDPK9, AT5G49015, AT1G58590, AT2G24440, AT1G20360, AT5G27220,
KOR2, AT1G06050, AT1G30060, AT1G21520, AT3G43150, BAM3, AT3G27150, AT5G40980, AT3G28700, AT1G15430, AT3G45450, AT5G43200, QWRF2, FLA17, AT2G43340, LP1, AT1G73390, AT5G38170, AT3G58890, AT4G32330, AAC2, GOS12, ROPGEF10, CDT1, AT1G11070,
AT5G50010, GATA14, AT3G02910, AT5G05820, AT5G59790, AT2G19582, AT3G46600, AT3G56408, PHB3, TCP4, DA1, AT1G47317, ROPGEF2, LCR69, AT1G57540, AT4G02200, STY1, AT3G47980, AT2G37435, AT3G21140, RUXF, AT5G46920, AT1G71300, AT1G48210, AT3G17740,
AT5G65650, MYB113, AT4G35320, PRIN2, emb2170, AT4G39720, AT2G34110, AT5G05110, cPT9, AT1G07710, AT5G67140, AT3G58600, AT3G11860, WIP1, AT4G20760, ROPGEF8, AT4G19740, AT5G56890, UGT76C1, eIFiso4G2, STP4, AT-P4H-1, AT3G55350, AT2G23450, AT5G47170,
AT3G10180, AT1G28040, VHA-A2, AT1G29560, WRKY59, PAP29, AT4G16610, WRKY57, AT1G29951, AT3G22940, GAE1, mSFC1, AT2G24140, RHA3B, TIM13, AT1G09260, AT1G74630, AT1G13010, AT5G22920, AT5G17070, AT1G61320, AT5G04238, AT5G19680, AT2G45670, MEE21,
AT2G34400, AT5G50100, AT5G64250, FLD, AT3G49300, AT1G03370, GLIP5, AT4G31030, AT5G23370, AT3G62900, MIR158b, AT2G34150, HEN1, NIP6;1, AT5G28040, UGE3, SCO3, UGT73D1, OPT2, PIP5K3, NET4B, AT1G51570, EXO70F1, AT1G11020, AT2G03790,
SVR7, AT3G24210, AT2G19350, AT4G13261, NET1D, CNGC8, AT4G17810, AT3G13930, NDPK3, AT5G51105, MES6, AT2G42700, UMAMIT24, AT5G57960, AT1G14910, AT5G15940, AT1G79870, AT1G56230, AT5G25510, AT1G12000, AT1G10790, NET1C, AT4G31740, AT5G14995, G6PD2,
AT1G27900, AT1G65690, AT3G26750, ABO5, PSY1R, IAA1, GTE6, AT4G32670, AT1G29785, AT3G52230, AT1G69900, NAR1, GSH1, AT5G10680, APO1, AT3G60410, AT1G21090, AT2G27090, AT5G23400, AT5G26680, AT2G17540, PAB1, AT3G02220, CDC20.2, AT5G67090,
AT5G66420, AT5G49700, MYB118, MAX2, ACI1, LCR59, AT1G58060, AT5G59960, TBL28, AT4G10550, AT3G05155, AT4G29654, AT1G21140, PnsB2, FNR2, AT2G21725, AT5G57887, AT1G75900, AT3G53960, AT5G05830, BRL1, AT3G32940, AT4G17370, AT1G49470, AT3G46760,
AT5G46650, AT5G14970, AT2G15270, AT1G13380, AT1G49475, AT5G53910, AT4G09880, AT5G04080, AT1G58007, AT1G47765, AT1G60640, AT5G48175, AT4G22960, MAP70-2, AT5G38700, UGD3, AT5G61190, TLP1, CSDP1, AT4G27415, MEE65, AT1G70280, AT1G24650, AT3G50400, AT1G63720,
AGL103, AT5G14020, AT3G62820, AT4G18520, PPC1, AT3G07115, AT1G65780, AT2G28870, AT5G03452, NRPD2B, OFP12, FAF1, AT4G39600, AT1G20750, AT5G49665, AT4G24565, AT3G51632, AT3G12430, AT1G10750, AT5G14120, FAS1, RPB5E, AT4G00320, AT2G25650, AT3G07930,
AT2G36650, CRF12, AT2G20320, AT2G22345, ACA2, AT5G06380, AT5G53451, AT1G22882, AT4G36945, AT4G30490, AT1G17150, P4H5, UNE6, AT1G22230, EMB3101, AT1G68500, AT5G35950, LAX1, AT1G33830, RANGAP1, ENGase85B, ETC1, WOX8, AT1G27200, AHL22,
AT4G22860, GID1B, bZIP70, AT1G76280, AT2G17990, IDD16, AT4G28770, CRK11, GLR3.5, HRB1, AT1G34420, AT3G17490, ZIGA4, YUC9, AT2G40085, AT1G43000, AT3G47295, AT2G34340, AT4G34272, AT1G44890, ATPMEPCRD, BPC5, NPR1, BARS1, AT4G23380,
VDAC2, TRN2, SDP6, ARF17, AGL18, AT3G27340, PSRP3/1, AT1G75060, AT4G36390, AT1G76380, HYR1, AT1G03540, AT2G38240, CYP702A3, PPR336, AGL21, AT5G03450, ILR1, AT1G76270, AT4G22170, NHD1, KUP6, CIPK8, ESC, AT2G42770,
KEA1, AT5G66270, HYL1, AT4G39700, CYP81G1, CCR1, HB-2, LDL3, RPL12-B, AT2G15440, AT3G51075, SMP2, ESR1, WNK1, AT5G53740, GAUT12, AT2G01780, GA2OX4, AT3G26860, AT5G45120, MIR169g, AT1G15772, MOD1, PAP28, AT1G77460,
MAPKKK9, AT5G19060, ATMYC1, AT1G08940, AT5G61412, TOC64-V, AT5G20045, bZIP4, AT1G72340, CP12-1, AT5G02580, AT3G17950, AT2G36792, AT5G47150, AT1G69290, AT3G51870, AT3G55960, AIM1, AT5G50423, AT2G30960, VPS26B, AT2G33320, ZIP7, AT1G29550, AT3G09085,
NRT1.1, CWINV2, AT3G59570, AT1G23230, AT1G17630, AT5G67170, AT3G10930, AT4G24974, AT1G19340, FRUCT5, MEKK3, AT5G51920, AT4G27560, AT1G34575, AT5G24355, PDF2.1, AT5G65170, AT2G46100, HDG2, FLA10, AT3G50010, RAP2.2, VAMP711, AT1G29810, AT2G40110,
GCL2, SIGA, CHX9, AT2G40530, AT1G30550, AT3G50120, LHCB4.3, AT5G10290, AER, AT5G62550, AT2G17723, AT2G38255, PGIP1, ATAB2, AT3G06455, AT3G06778, AT5G58390, ENDO5, AT3G45248, AUD1, SRS3, CPK2, RD26, AT4G21260, CRLK1,
EC1.4, PFA-DSP2, TIR1, AT4G05260, SUVR1, DRIP2, AT1G50380, WVD2, RAD4, CNI1, AT1G69825, GAD, AT5G11570, BAK1, AT3G59350, AT1G65710, EPR1, AT5G58000, AT1G29952, TAS3b, GBF1, AT5G35526, AT4G28410, LUH, AT2G31335,
AT5G40720, RK3, AT2G28105, MYB58, AT5G15640, MED19A, AT1G17360, AT1G25472, AT1G09320, AT4G27740, AT4G09500, AT1G20120, AT2G38150, GolS4, AT5G35940, AT5G60650, EHB1, AT1G04790, ATMND1, CBF1, AT1G76660, AT4G28025, AT1G78265, SPL2, AT3G49140,
AT3G59320, AT1G02620, ABCG23, AT5G49040, emb2737, TIM17-3, AT4G16141, AT1G61165, HAE, NP3, AT5G62950, AT2G42970, PBL1, SNRK2.2, AT5G48750, AT3G18900, AT3G13760, AT1G64355, GSTF10, ABCG26, HSFA1D, AT3G15740, AT3G08650, AT2G39850, WRKY2,
AT5G30520, ENODL4, AT3G44820, AT3G15690, AT5G63230, AT1G72910, AT5G64343, AT2G32487, UNE12, DABB1, ProT3, AT2G34190, PGSIP3, PAO5, CLC-A, AT5G60730, WRKY4, CSN6B, ACT9, AT1G32280, AT2G19540, LCR26, AT2G26695, BCAT7, CRK19,
KCO3, RGF4, RPN10, UCC2, NAC052, LYM1, AT5G26740, AT1G02740, AT1G12130, CUC1, RDH2, ATG8E, LPP4, AT4G18465, AT5G53486, PSK6, COL9, AT2G21210, AT3G51150, AT3G16280, FMO, AT3G15970, AT1G11380, NIK2, AT1G15190,
AT5G38200, AT1G25530, AT1G67855, AT3G48840, AT1G79170, sks17, REV1, FRS5, AT1G61240, AT1G23560, AT3G58720, AT3G06090, AT4G34975, AT3G21950, AT5G26620, AT5G64220, MIR160c, AT1G52695, ACX5, NST-K1, CLE25, AT3G19595, TT12, NIMIN-2, AT1G01840,
VPS60.1, AT5G29613, AT4G22440, ABCA7, AT5G56520, AT4G29050, AT3G06880, JAL34, AT4G37380, AT3G15870, JMJ18, AT5G22870, NRPD1A, NAC101, MFDX2, AT5G08670, AT1G18900, ENODL5, RL4, PIF4, AT1G72690, NDPK2, CHX21, AT3G46700, emb2731,
DSS1(V), AT2G16200, AT1G20940, TBL6, AT1G51405, DAR2, RLP34, AT4G14780, AT2G30620, RPT2, AT5G15950, AT4G17720, AT3G12760, AT1G67720, AT1G75810, ACL, AT5G51650, CUC3, AT1G15730, LCR27, AT2G01210, CPK13, AT3G07568, SCPL45, SULTR3;2,
ABA4, AT1G75140, AT1G10120, AT3G04830, PAP15, AT1G64065, AT4G28080, GALS1, AGP17, NUDX27, AT3G59340, AT3G27416, AT3G11230, AT4G24760, AT1G24735, AT2G34080, GUN4, AT3G51090, UMAMIT41, ENODL16, AT2G30480, AT1G54740, WAVH1, ADF10, AT2G03740,
AT3G56770, UMAMIT23, AT1G65481, AT1G79640, AT1G76460, AT4G02480, AT4G28650, MYBL2, AT1G72175, AT3G46810, AT4G29103, CAD1, AOAT2, AT1G55175, AT4G02860, AT5G06610, RAC10, AT5G20600, FMO GS-OX5, AT2G41835, AT1G29357, AT5G13970, AT2G31215, AT5G22730, AT5G42350,
AT4G15640, AT5G37160, AT1G50470, AT4G12580, AT1G27260, AT1G11960, AT4G38790, AT5G24460, AT3G12870, Fes1A, PER4, AT5G06570, AT3G23680, AT3G54750, AT1G08125, AT5G02050, AT5G24000, AT2G05500, ICE1, AILP1, AT4G32620, AT5G26080, AT5G48385, PDCB4, AT2G32710,
AT5G03795, SULTR1;3, AT5G07980, AT1G17300, NAS4, AT3G22020, AT5G17270, AT4G16490, GSO1, AT3G30220, AT1G78820, AT3G22150, AT4G13720, MAKR3, scpl50, OBP1, AT4G16140, AT5G05190, RABG3B, AT3G27025, AT2G39851, GUT1, PAP1, MUB6, HVA22A,
AT1G64370, CRT1, AT1G73875, PMH2, AT4G37520, SYP23, AT3G51400, BBX14, AT1G50325, LCR3, AT3G18773, NVL, SDG14, AT1G62870, AT4G05150, AT1G64235, PnsB1, PSK4, AT5G12950, AT1G28260, AT1G55546, AT4G10680, SBP2, AT1G24388, AT5G18460,
AT1G67350, AT3G16070, SNOR105, AT5G59020, TOC75-IV, AT5G03905, AT4G33730, OXS3, TPS7, AT1G20740, ATECP31, KIN11, APO4, AT4G10750, AT4G14342, AT3G09570, AT3G13000, DHDPS2, ARF9, AT4G31660, SYD, AT1G06020, ELO1, GHR1, CALS1,
AT2G24755, AT5G39870, GB2, CH1, G6PD5, CDC20.5, TOPP6, AT3G20930, AT4G30770, AT3G21080, AT3G57072, PHYB, AT1G76800, MEF3, AT3G50430, AT5G08350, AT4G29960, MIR848, AT3G46570, PUM11, AT2G44010, AT1G53660, AT5G60966, AT3G30345, MIR849,
AT1G61105, AT5G25520, AT4G09360, AT2G20450, AT3G60310, RPT5B, AT1G50603, CYP72A7, AT4G29033, RHM3, AT1G10657, TPR2, AT5G24620, ARFB1A, XIP1, AT1G61000, AT1G06440, AT1G16500, AT1G49490, AT1G48840, HSK, AT3G47910, AT5G42325, AT3G42940, AT2G42100,
AT2G27850, MSR1, AT3G47010, AT3G25200, AT5G08090, UBP16, OXS2, AT4G20160, AT4G16451, AT5G49690, AT4G21700, AGL28, AT5G46170, AT1G33910, AT1G17090, APK3, AT4G01130, AT1G77840, AT3G09800, PUM17, PLP3a, AT5G54585, BGAL4, RLP48, AT3G25590,
NFU3, APRL6, AT4G28100, AT1G69420, AT4G30790, AT3G28530, AT5G41390, AT1G07580, AT1G77525, NAC077, SC3, AT5G19900, STK, SCP2, AT5G50860, AT3G06160, AT5G63930, AT2G21920, ICU2, AT1G14040, NIP3;1, AT5G38344, AT1G42980, ALMT9, AT4G18630,
AT1G71060, AT1G78880, RUP1, AT1G26270, AT4G34540, AT2G32580, CYCB2;2, AT5G05890, SIR, ANL2, UBC29, AT4G01960, AT3G43230, AT1G12930, RSW10, HAM4, AT4G35750, GSTL1, AT3G01310, AT2G24480, WRKY17, AT2G23090, AT3G13190, AT2G32000, LDA,
LOX3, BNQ2, AT1G26190, MBD5, RPS14, AT1G77680, AT5G26060, AT2G48030, AT1G49900, AT1G29380, CHR11, AT2G46200, CYP86A4, AT1G33475, AT5G61400, AT2G19360, NAC095, AT2G40435, AT1G62330, AT3G58880, AT5G53020, AT5G11780, AT1G12660, AT2G15185, AT4G36590,
AT3G04732, AT5G65274, AT1G55820, GGT4, AT1G59453, AT4G19370, AT1G08050, CYCA2;4, NET1A, AT4G19530, PKT3, AT3G04130, ANNAT4, AQI, AT1G18460, REF6, PME1, AT5G19130, AT5G55530, AT5G18420, AT1G56320, AT2G23672, AT1G06170, AT2G34540, PAP2,
MYB92, BLH11, AT4G12790, AT2G40650, AT3G46875, AT1G19330, NAC005, AT5G59940, UGT71C3, ANN6, AT3G14172, AT3G17130, AT1G69030, AT4G33140, AT3G18180, WRKY30, GRF2, AT3G60075, ANNAT7, MYB16, CYCA3;1, AT2G30020, MIR402, AT5G46010, CYP71A14,
PUX4, scpl20, AT3G51130, PRA1.G2, AT2G23400, GRF13, AT2G17036, AT1G55210, AT2G27310, AT5G12890, AT3G32980, AT1G50570, AT1G15002, AT1G48070, AT5G03130, AT5G12190, PDK, AT1G32030, AT1G64920, AT1G51730, NAC028, OMT1, MIR398a, RANGAP2, AT5G42905,
AT1G67105, GP ALPHA 1, MSD1, RTFL10, SCAB1, STE1, AT2G30700, XCP1, AT1G23590, LOG5, CYP79C2, AT4G23050, LHB1B1, AT4G15700, AT5G57035, AT5G41750, AT1G61920, AT2G22821, HSP18.2, CRCK1, AT1G03590, NADP-ME3, AT5G44080, CYP71B28, AT4G14226,
DRT101, GA2OX8, TSO1, YSL1, AT3G27330, AT2G01580, SWC2, LCR7, AT4G08455, XTH32, CLPB2, DHNAT1, PAP8, AT1G80510, AT1G56418, AT3G01450, AT4G15061, AT3G10120, AT2G45126, AT2G36340, AT1G14820, AT5G01390, SDG21, AT1G74545, AT4G24015,
AT5G59770, EIL3, MYB0, ARO1, AT5G54300, AT2G32820, AT2G29170, AT5G15260, AT1G23149, RLK4, AT5G29054, GulLO4, TES, AT5G01860, AT3G49115, AT1G24330, LCR82, GA3, AT3G24110, AT4G16447, AT1G62085, AT3G59440, AT1G22160, AT3G50620, NRP1,
AT3G57250, AT5G41050, SERK2, STY17, REM22, AT3G60070, AT4G01593, HIT3, AT5G59460, AT4G26490, AT5G49945, AT5G38570, HB32, SSE1, HAT9, AT3G62380, AT1G05430, AP2, AT3G14840, AT2G38304, AT1G73110, AT5G43230, NRAMP3, XRN4, AT2G38920,
SNL5, AT5G57150, AT4G11810, AT3G61280, AT1G03730, AT2G01970, AT3G11385, AT2G44581, SINAT2, FLA13, CYP71B22, MAP65-7, AT5G17847, AT5G23460, AT3G09340, SLT1, MIR407, TCH4, AT1G52420, AT3G07120, AT1G09040, AT4G35270, AT5G60150, AT4G37530, AT5G54580,
AT5G16030, AT3G16020, AT5G54700, Tic20-V, AT4G10507, ZFP1, AT1G72010, UMAMIT10, AT1G28400, AT3G19560, AT2G31110, AT1G16630, PUX1, MSH4, RD28, PBP1, AT4G33900, MTM2, AT5G55550, PGL5, AT4G29100, AT1G63290, SR34b, AT2G26190, AT4G12060,
AT5G18150, AT5G61560, FRS4, AT5G45850, AT3G45851, IAGLU, DOR, AT3G41979, AT1G17340, AT5G47610, CK1, AT5G58340, scpl28, AT5G21050, CLPB4, AT5G19257, BPM2, AT1G01500, DMP7, RCE1, AT4G29110, OFP8, AT5G11500, KAC1, AT2G39725,
NAC012, AT3G01920, AT5G42895, AT3G16350, SGT, AT3G52520, AT1G55950, AT1G03820, AT3G27100, AT4G27585, LCV2, GDCH, SPPL4, EMB2758, PP2A-1, AT1G02710, PDLP7, AT5G02570, AT3G47080, ML2, AT4G11790, AT1G73930, CCP2, AT5G59000, PP2-A1,
AT4G39190, MIR447b, MIR833a, AT1G46840, ARA4, AT1G27040, CKX6, AT2G21550, AT2G43945, STN1, AT5G03480, ABCB11, AT5G50011, AT5G66817, AT3G44440, AT1G60230, ARL2, AT3G07510, AT3G03456, AT2G19440, TBL32, AT4G11680, GTC2, TPS14, AT5G15030,
CSLA14, AT5G42146, UGT73B3, ATK2, SE, AT5G15948, AT2G30540, TDR1, ATU2AF65A, AT5G67120, AT3G01572, AT4G21065, CLPS5, GATA15, ABCG10, FOLB3, AGL13, ADS1, GLX2-1, AT5G16010, AT1G47330, AT3G02530, AT3G06200, AT5G44910, AT4G33160,
AT5G22930, AT5G10190, AT1G28190, EDA16, AT2G17320, AT5G51840, AT1G24320, AT2G18780, ATL4H, AT2G30940, AT5G09462, AT3G06145, SHA, AT5G08680, AT5G55040, scpl47, UNE10, AT2G24360, OPS, SYP21, AT4G31460, AT1G23910, AT5G15750, VPS35C, PEX3-1,
DFL1, ATS2, TBL42, AT5G11660, AT3G17261, AT3G04960, AT1G05670, AT5G56480, AT4G10265, AT5G06670, MAPKKK7, AT5G01140, AT3G01690, RIN4, sks13, AT5G56075, HDG11, AT2G29290, AT1G21327, AT4G30760, AT2G40390, NodGS, MORF9, AT4G23580, AT1G26790,
AIRP2, AT3G49142, AT5G56220, PHYE, AT2G01422, TBL14, AT4G36470, AT3G27040, AT1G19130, AT1G18415, AT2G28140, AT4G34280, BPM6, AT3G45390, AT2G48020, CYP81D1, AT5G53990, RHB1A, AT3G31051, AT3G25790, ABCG9, AT1G23180, AT5G24180, AT4G12090, D2HGDH,
WRKY29, AT4G14280, AT1G49990, AT4G32140, AT5G60470, AT4G12100, AT3G05230, AT5G05020, TRM31, AT1G65210, AT3G27320, AT5G35120, AT1G70985, AT4G02630, SPT16, AT2G40780, AT4G37810, AT4G17360, SRF1, AT2G47820, PHO1, KINESIN-13A, AT5G53750, ABA2, NGA1,
CBL10, CSD2, ATGP4, AT4G13030, AT4G24050, bZIP16, AT2G40081, MKK7, TRM20, AT4G16680, VPS22, AT1G10095, LUP1, AT5G63820, AT1G19600, AT1G26180, SUVH1, AT4G36860, AT1G11010, SOS3, AT4G35380, SWEET14, SCPL15, AT2G34000, AT4G30330
